Disease: Hypercalciuria, Absorptive, 2
Species: Homo sapiens
Database: Rat Genome Database disease ontology annotations
Identifier: DOID:9005047
Synonyms: ADCY10-RELATED CONDITION; familial idiopathic hypercalciuria; HCA2
Parent terms: is a Hypercalciuria
Evidence codes: EXP inferred from experiment; IAGP association of genotype and phenotype

Genes annotated directly (1):
- ADCY10 (adenylate cyclase 10): EXP from CTD; IAGP from ClinVar; IAGP from ClinVar PMID:25741868; 1 more | susceptibility, IAGP from OMIM
